GO term: transducin-mediated opsin signaling pathway
Species: Danio rerio
Database: Gene Ontology annotations
Description: A G protein-coupled receptor signaling pathway that starts with an opsin molecule being activated by a photon. Opsins include rhodopsin and others visual receptors bind heterotrimeric transducin G proteins upon activation. Activated transducin alpha-subunit activates cGMP phosphodiesterase, which breaks down cGMP. The decrease in cGMP concentration leads to closure of cGMP-gated (CNG) channels, blockage of Na+ influx, and hyperpolarization of photoreceptor plasma membrane, leading to transmission of signal through synapses. The signal is terminated by phosphorylation of the C-terminal tail of rhodopsin by rhodopsin kinase to allow arrestin to bind and block G protein binding. Typical examples are rhabdomeric photoreceptors in the eyes of deuterostomes.
Identifier: GO:0141190
Synonyms: cGMP-mediated opsin signaling pathway; ciliary opsin-mediated signaling pathway; cyclic-GMP-mediated opsin signaling pathway; cyclic-nucleotide-mediated opsin signaling pathway; Gt-mediated opsin signaling pathway
Parent terms: is a G protein-coupled opsin signaling pathway
Aspect: biological process
Evidence codes: ISS sequence or structural similarity

Genes annotated directly (1):
- rho (rhodopsin): involved in, ISS
